GO term: SREBP-SCAP complex
Species: Bos taurus
Database: Gene Ontology annotations
Description: A protein complex formed by the association of sterol regulatory element binding protein (SREBP) and SREBP-cleavage-activating protein (SCAP) in the ER membrane; in the absence of sterols, the SREBP-SCAP complex is packaged into COPII vesicles and travels to the Golgi apparatus to be processed.
Identifier: GO:0032936
Synonyms: Sre1-Scp1 complex
Parent terms: is a membrane protein complex
Aspect: cellular component
Evidence codes: IBA biological aspect of ancestor; IEA electronic annotation

Genes annotated directly (3):
- SREBF2 (sterol regulatory element binding transcription factor 2): part of, IEA
- SCAP (SREBF chaperone): part of, IBA; IEA
- SREBF1 (sterol regulatory element binding transcription factor 1): part of, IEA
